GO term: mitochondrial promoter sequence-specific DNA binding
Species: Nakaseomyces glabratus CBS 138
Database: Gene Ontology annotations
Description: Binding to a DNA region that controls the transcription of the mitochondrial DNA.
Identifier: GO:0001018
Parent terms: is a transcription cis-regulatory region binding
Aspect: molecular function
Evidence codes: IEA electronic annotation

Genes annotated directly (1):
- CAGL0K12628g: enables, IEA
